# histone H4-K16 acetylation (GO:0043984)

Organism: Homo sapiens
Source: miEAA, GO Annotations indirect mature

microRNAs (310):
hsa-miR-211-5p, hsa-miR-485-3p, hsa-miR-6769b-3p, hsa-miR-30c-2-3p, hsa-miR-196a-3p, hsa-miR-8067, hsa-miR-539-3p, hsa-miR-1225-3p, hsa-miR-421, hsa-miR-6732-5p, hsa-miR-651-3p, hsa-miR-4722-3p, hsa-miR-6865-3p, hsa-miR-103b, hsa-miR-548am-3p, hsa-miR-154-3p, hsa-miR-487a-3p, hsa-miR-1180-3p, hsa-miR-578, hsa-miR-5702, hsa-miR-30c-1-3p, hsa-miR-4539, hsa-miR-1260a, hsa-miR-26a-5p, hsa-miR-92b-5p,
hsa-miR-6873-3p, hsa-miR-16-5p, hsa-miR-654-5p, hsa-miR-33a-3p, hsa-miR-4754, hsa-miR-30a-5p, hsa-miR-6079, hsa-miR-204-5p, hsa-miR-6834-5p, hsa-miR-6825-5p, hsa-miR-4749-5p, hsa-miR-6804-5p, hsa-miR-4686, hsa-miR-5589-5p, hsa-miR-1322, hsa-miR-6754-5p, hsa-miR-4789-5p, hsa-miR-3128, hsa-miR-4271, hsa-miR-8073, hsa-miR-5681a, hsa-miR-4301, hsa-miR-186-5p, hsa-miR-92a-3p, hsa-miR-5088-3p,
hsa-miR-4776-5p, hsa-miR-6766-5p, hsa-miR-548d-3p, hsa-miR-6734-5p, hsa-miR-5006-3p, hsa-miR-4524b-3p, hsa-miR-483-3p, hsa-miR-4705, hsa-miR-7160-5p, hsa-miR-671-5p, hsa-miR-521, hsa-miR-6508-5p, hsa-miR-411-5p, hsa-miR-377-5p, hsa-miR-23b-3p, hsa-miR-155-5p, hsa-miR-548av-3p, hsa-miR-106b-5p, hsa-miR-548aq-3p, hsa-miR-3606-5p, hsa-miR-129-5p, hsa-miR-15a-5p, hsa-miR-588, hsa-miR-451b, hsa-miR-660-3p,
hsa-miR-6889-5p, hsa-miR-149-5p, hsa-miR-3928-5p, hsa-miR-485-5p, hsa-miR-432-5p, hsa-miR-4756-3p, hsa-miR-548ar-3p, hsa-miR-483-5p, hsa-miR-3183, hsa-miR-125a-5p, hsa-miR-449b-3p, hsa-miR-103a-3p, hsa-miR-365b-3p, hsa-miR-4688, hsa-miR-513c-3p, hsa-miR-3689a-3p, hsa-miR-7110-3p, hsa-miR-1827, hsa-miR-4694-3p, hsa-miR-130b-3p, hsa-miR-3685, hsa-miR-4433b-3p, hsa-miR-4761-3p, hsa-miR-8081, hsa-miR-127-5p,
hsa-miR-7975, hsa-miR-541-3p, hsa-miR-4478, hsa-miR-885-5p, hsa-miR-17-5p, hsa-miR-579-3p, hsa-miR-218-5p, hsa-miR-548bb-3p, hsa-miR-548z, hsa-miR-4649-3p, hsa-miR-6757-3p, hsa-miR-4311, hsa-miR-7111-3p, hsa-miR-4772-3p, hsa-miR-6807-5p, hsa-miR-4762-3p, hsa-miR-34a-5p, hsa-miR-548f-3p, hsa-miR-885-3p, hsa-miR-4758-3p, hsa-miR-4706, hsa-miR-6871-5p, hsa-miR-185-5p, hsa-miR-1226-5p, hsa-miR-6500-3p,
hsa-miR-3153, hsa-miR-4528, hsa-miR-196a-5p, hsa-miR-3929, hsa-miR-30b-3p, hsa-miR-3154, hsa-miR-548ac, hsa-miR-3187-3p, hsa-miR-940, hsa-miR-1228-5p, hsa-miR-4441, hsa-miR-296-3p, hsa-miR-921, hsa-miR-192-3p, hsa-miR-153-5p, hsa-miR-6828-5p, hsa-miR-15b-5p, hsa-miR-6802-3p, hsa-miR-4701-5p, hsa-miR-497-5p, hsa-miR-6799-5p, hsa-miR-5699-5p, hsa-miR-4282, hsa-miR-548ae-3p, hsa-miR-1287-3p,
hsa-miR-664b-3p, hsa-miR-18a-5p, hsa-miR-590-5p, hsa-miR-4753-3p, hsa-miR-548x-3p, hsa-miR-6727-3p, hsa-miR-548s, hsa-miR-10b-5p, hsa-miR-4524a-3p, hsa-miR-5696, hsa-miR-3179, hsa-miR-4768-3p, hsa-miR-365a-3p, hsa-miR-4781-5p, hsa-miR-193b-5p, hsa-miR-6870-3p, hsa-miR-924, hsa-miR-107, hsa-miR-6853-3p, hsa-miR-4435, hsa-miR-3616-3p, hsa-miR-409-3p, hsa-miR-665, hsa-miR-3200-5p, hsa-miR-4722-5p,
hsa-miR-193b-3p, hsa-miR-3620-3p, hsa-miR-4664-3p, hsa-miR-136-5p, hsa-miR-5694, hsa-miR-4723-3p, hsa-miR-221-5p, hsa-miR-10a-5p, hsa-miR-7106-5p, hsa-miR-3974, hsa-miR-200a-3p, hsa-miR-5571-3p, hsa-miR-655-5p, hsa-miR-124-3p, hsa-miR-6881-5p, hsa-miR-135b-3p, hsa-miR-3689b-3p, hsa-miR-188-3p, hsa-miR-548j-3p, hsa-miR-4795-5p, hsa-miR-9500, hsa-miR-4691-5p, hsa-miR-6752-3p, hsa-miR-513a-3p, hsa-let-7f-5p,
hsa-miR-2276-3p, hsa-miR-4662a-5p, hsa-miR-6884-5p, hsa-miR-3616-5p, hsa-miR-130b-5p, hsa-miR-4287, hsa-miR-195-5p, hsa-miR-6788-5p, hsa-miR-1296-5p, hsa-miR-766-5p, hsa-miR-211-3p, hsa-miR-4323, hsa-miR-4731-5p, hsa-miR-623, hsa-miR-548aj-3p, hsa-miR-539-5p, hsa-miR-6780a-5p, hsa-miR-5193, hsa-miR-1273h-5p, hsa-miR-8085, hsa-miR-4755-5p, hsa-miR-7855-5p, hsa-miR-6806-3p, hsa-miR-148a-3p, hsa-miR-1272,
hsa-miR-2278, hsa-miR-324-3p, hsa-miR-3174, hsa-miR-6739-5p, hsa-miR-548h-3p, hsa-miR-555, hsa-miR-150-5p, hsa-miR-6733-5p, hsa-miR-6832-5p, hsa-miR-6731-5p, hsa-miR-183-5p, hsa-miR-6883-5p, hsa-miR-4270, hsa-miR-149-3p, hsa-let-7b-5p, hsa-miR-4668-5p, hsa-miR-5683, hsa-miR-23a-3p, hsa-miR-30c-5p, hsa-miR-512-5p, hsa-miR-3606-3p, hsa-miR-1250-3p, hsa-miR-1260b, hsa-miR-197-3p, hsa-miR-320a-3p,
hsa-miR-4700-3p, hsa-miR-141-3p, hsa-miR-486-3p, hsa-miR-7850-5p, hsa-miR-1233-3p, hsa-miR-384, hsa-miR-34c-3p, hsa-miR-8485, hsa-miR-484, hsa-miR-569, hsa-miR-424-5p, hsa-miR-3619-3p, hsa-miR-573, hsa-miR-615-3p, hsa-miR-6785-5p, hsa-miR-6820-5p, hsa-miR-5584-5p, hsa-miR-6777-5p, hsa-miR-6756-5p, hsa-miR-5093, hsa-miR-21-5p, hsa-miR-548a-3p, hsa-miR-1303, hsa-miR-877-3p, hsa-miR-548az-3p,
hsa-miR-4480, hsa-miR-3156-3p, hsa-miR-26b-5p, hsa-miR-4721, hsa-miR-6792-3p, hsa-miR-548c-3p, hsa-miR-526b-5p, hsa-miR-4728-5p, hsa-miR-6893-5p, hsa-miR-548g-3p, hsa-miR-5585-3p, hsa-miR-3943, hsa-miR-3189-5p, hsa-miR-222-3p, hsa-miR-1256, hsa-miR-3689c, hsa-miR-541-5p, hsa-miR-887-5p, hsa-miR-30d-5p, hsa-miR-6817-3p, hsa-miR-7106-3p, hsa-miR-4742-3p, hsa-miR-548ah-3p, hsa-miR-6808-5p, hsa-miR-627-5p,
hsa-miR-141-5p, hsa-miR-6835-5p, hsa-miR-548e-3p, hsa-miR-4428, hsa-miR-93-3p, hsa-miR-6743-5p, hsa-miR-937-5p, hsa-miR-6838-5p, hsa-miR-6779-5p, hsa-miR-6086
